Organism: Homo sapiens
Source: Enrichr library Rare Diseases AutoRIF Gene Lists
Set type: genes associated with a disease
Resource: https://amp.pharm.mssm.edu/geneshot/

Genes (19):
GATA4, HOXD13, FGFR1, ROR2, SOX9, NOG, BMP2, BMP7, SMURF1, COL2A1, SMAD1, MSX2, GDF5, FGF9, BMP4, ZFHX4, REN, FGFR2, PALM

Set: Symphalangism familial proximal
